# reduced cerebellar foliation

Organism: Mus musculus
Source: Mouse Genome Informatics, Mammalian Phenotype annotations of single-gene genotypes

the cerebellar lobules are reduced in size or number

Genes whose perturbation gives this phenotype (20):
- Ahi1 (Abelson helper integration site 1): Ahi1<tm1Jgg>/Ahi1<tm1Jgg> PMID:21623382
- Cep290 (centrosomal protein 290): Cep290<tm1.1Jgg>/Cep290<tm1.1Jgg> PMID:21623382
- Cers1 (ceramide synthase 1): Cers1<tm1.1Kwi>/Cers1<tm1.1Kwi> PMID:23074226
- Chmp1a (charged multivesicular body protein 1A): Chmp1a<Gt(XC472)Byg>/Chmp1a<Gt(XC472)Byg> PMID:30044992
- Ctnna2 (catenin alpha 2): Ctnna2<cdf>/Ctnna2<cdf> PMID:11413545
- Foxp2 (forkhead box P2): Foxp2<R552H>/Foxp2<R552H> PMID:18328704; Foxp2<S321X>/Foxp2<S321X> PMID:18328704
- Gli2 (GLI-Kruppel family member GLI2): Gli2<tm1Alj>/Gli2<tm1Alj> PMID:15496441; Gli2<tm6.1Alj>/Gli2<tm6.1Alj> PMID:16571625; Gli2<tm1Alj>/Gli2<tm6.1Alj> PMID:16571625
- Gli3 (GLI-Kruppel family member GLI3): Gli3<Xt>/Gli3<Xt> PMID:18480159; Gli3<tm1.1Alj>/Gli3<tm1.1Alj> PMID:18480159; Gli3<tm1.1Alj>/Gli3<Xt> PMID:18480159
- Grid2 (glutamate receptor, ionotropic, delta 2): Grid2<Lc>/Grid2<ho-Nancy> PMID:12628171; Grid2<Lc-J>/Grid2<+> PMID:10804210
- Khdrbs1 (KH domain containing, RNA binding, signal transduction associated 1): Khdrbs1<tm1Rchd>/Khdrbs1<tm1Rchd> PMID:24469635
- Lmx1a (LIM homeobox transcription factor 1 alpha): Lmx1a<dr-10J>/Lmx1a<dr-10J>
- Lrp8 (low density lipoprotein receptor-related protein 8, apolipoprotein e receptor): Lrp8<tm1Her>/Lrp8<tm1Her> PMID:10380922
- Met (met proto-oncogene, receptor tyrosine kinase): Met<tm2Cpo>/Met<tm4.1Cpo> PMID:12397180
- Pole4 (polymerase (DNA-directed), epsilon 4 (p12 subunit)): Pole4<tm1(KOMP)Vlcg>/Pole4<tm1(KOMP)Vlcg> PMID:29754823
- Rora (RAR-related orphan receptor alpha): Rora<tmgc26>/Rora<tmgc26> PMID:20722722
- Skor2 (SKI family transcriptional corepressor 2): Skor2<Tn(sb-Tyr)1799B.CA7Ove>/Skor2<Tn(sb-Tyr)1799B.CA7Ove> PMID:21937600; Skor2<tm1Yono>/Skor2<tm1Yono> PMID:24491816
- Unc5c (unc-5 netrin receptor C): Unc5c<rcm>/Unc5c<rcm> PMID:9126743; Unc5c<rcmTg(Ucp)1.23Kz>/Unc5c<rcmTg(Ucp)1.23Kz> PMID:9126743
- Vldlr (very low density lipoprotein receptor): Vldlr<tm1Her>/Vldlr<tm1Her> PMID:10380922
- Zfp423 (zinc finger protein 423): Zfp423<tm1.2Ngc>/Zfp423<tm1.2Ngc> PMID:16943432; Zfp423<Gt(XH542)Byg>/Zfp423<tm1.2Ngc> PMID:16943432; Zfp423<tm1Reed>/Zfp423<tm1Reed> PMID:17524391
- Zic1 (zinc finger protein of the cerebellum 1): Zic1<tm1Jaru>/Zic1<tm1Jaru> PMID:9412507

Identifier: MP:0009719
Synonyms: reduced cerebellum foliation; reduced folia
Parent terms: is a abnormal cerebellar foliation
